positive regulation of sphingomyelin catabolic process
Mus musculus, Gene Ontology annotations

Any process that activates or increases the frequency, rate or extent of sphingomyelin catabolic process.

Identifier: GO:2000755
Synonyms: positive regulation of sphingomyelin breakdown; positive regulation of sphingomyelin catabolism; positive regulation of sphingomyelin degradation
Parent terms: is a positive regulation of phospholipid catabolic process; is a regulation of sphingomyelin catabolic process
Regulates: positively regulates sphingomyelin catabolic process
Aspect: biological process
Evidence codes: IEA electronic annotation; IMP mutant phenotype; ISO sequence orthology

Genes annotated directly (2):
- Enpp7 (ectonucleotide pyrophosphatase/phosphodiesterase 7): involved in, IMP PMID:21177474
- Prkcd (protein kinase C, delta): involved in, IEA; ISO
